Organism: Saccharomyces cerevisiae S288C
Source: Saccharomyces Genome Database phenotype annotations

Genes whose perturbation gives this phenotype (1):
- HEM25 (Hem25p): null, classical genetics, nonfermentable carbon source, severe growth delay, overcome by supplementing with 5-aminolevulinic acid (5-ALA) PMID:27476175

Phenotype: respiratory growth: delayed (ethanol)
Parent terms: is a respiratory growth: delayed
